PTK2B (Homo sapiens): relations recorded in MSigDB transcription factor motif sets

PTK2B has its expression controlled by CBFA2T2; CBFA2T3; GTF2A1; GTF2A2; MEIS1; MYOD1; PAX2; PAX4; RFX1; RUNX1; RXRB; SREBF1; TCF3; TLX2; ZEB1.